# ZNF415 (zinc finger protein 415)

Organism: Homo sapiens
Source: ChEA3 tissue library, other lower GI
Content: genes co-expressed with the factor in samples of this tissue

Co-expressed genes (300):
ZNF518A, WEE2, ZNF550, ZNF761, CASP8AP2, OBI1, GUSBP1, ZNF322, VDAC1P8, LRRC7, OR2C3, ZNF718, KHDRBS2, SEC22B, SMAD1, LRRC37A6P, LRRC8B, GNRHR, IFT70B, C3orf38, RP11-496H1.1, ZNF267, RP5-1173I20.1, ALG10, FAM91A1,
ASXL3, MRPS31P4, RCAN3, DONSON, SEPTIN14P19, RP11-204M4.2, FAM184A, RP1-152L7.5, AC007875.2, TEX21P, ALG1L2, SCAMP1, ANKRD18DP, CTD-2083E4.5, ZNF883, KLRA1P, ZFP90, RMDN2, PARG, ACVR2A, YTHDF3, IFT70A, RNF2, BEND3P1, RP11-611O2.3,
FAM91A3P, ZNF256, SLC30A5, ROCK1P1, AC009120.3, ZNF23, RP11-553K23.2, STX6, HAPSTR1, RP11-266K4.1, CTC-459F4.6, RP11-504P24.3, ANO5, ROCK1, WDR89, MRPS31P5, NSUN6, AC016582.2, BMS1P1, CREB1, CDH9, ZNF154, RP11-815J4.6, CSNK1A1P1, DGKK,
GXYLT1P4, CERS6, OVOS2P, PARGP1, FAM90A2P, LINC03124, ZNF137P, RP11-1305N21.3, GPR65, FGF14, TTBK2, NT5DC1, RAB27B, SYNJ2BP, SMURF2, NDUFV2P1, AC092835.2, SUGT1P1, PIP4P2, SCN3A, PLGLB1, LRRC37A17P, SUGT1, CXXC4, PLGLB2,
TMC3, ZNF512, GPR63, RP11-643G16.4, GLYATL1P1, AC098826.5, SMG1P6, RP11-495P10.10, CPHL1P, RP11-335G20.7, ULK4P2, SUGT1P3, PPP1R2, RP11-206L10.8, ANKEF1, ZC3H12B, RP5-901A4.4, MYOT, RP11-1396O13.1, RP11-27I1.4, ZNF845, MGAT2, CR848007.2, RP11-481A20.10, DDIT4L,
OSGEPL1, LDHAL6FP, RHOF, RP4-777O23.3, DPY19L4, RPL23AP81, MAL2, COCH, C3orf80, CTXND1, RP11-1023L17.1, FBXL13, P2RY1, TTC6, SNAP23, ARHGAP11B, HHIP, RRN3P2, CEP164P1, ENPP7P8, RP11-848G14.2, FAM184B, TAS2R12P, RP11-295P9.13, TPTE2P6,
SCG3, ANKRD18EP, CTD-2649C14.1, CTD-2313N18.7, RPL30P2, TPTE2, FAR2P4, AC007326.1, CC2D2B, OR2A20P, RPSAP41, DYRK2, EPB41L5, BCLAF3, ARHGAP42, CSNK1G1, BMS1P2, TSLP, ZNF608, ANKRD18CP, PTPRQ, MTURN, RP11-146B14.1, BP-2189O9.2, PRIM2,
GPR61, RAB28P5, TMSB4XP6, CTD-2116N17.1, RP11-348H3.4, RP11-18B3.2, ORC3, NBPF1, CSNK1A1, USP3, SMIM35, SMURF2P1, CD99P1, CTD-2104P17.1, GS1-124K5.8, OSBPL6, RP11-726G1.1, OIP5, STAT4, RP11-50E11.2, BRINP3, LRRC37BP1, RP11-43F13.1, IMPA1, DCP1A,
ZNF101P2, AC079781.7, ZNF705EP, MEF2C, UBE2L4, RP11-702H23.2, AKTIP, KCTD16, METTL21EP, CTD-2331H12.8, FUT4, DET1, XX-CR54.1, ARK2N, CCDC192, CACNB2, NPM1P26, AC068279.3, CAPN3, PGGT1B, POLR1HASP, GPN1, TMEM200C, TMF1, GCOM1,
KCNJ10, BEND3, TSC22D2, LL22NC03-80A10.6, RP11-453E17.3, NT5C1B, ZNF57, RPS3AP46, DEFB109A, USP30, PHB1P12, AC144568.4, BAALC, ACSM4, RP11-369J21.13, MYO1H, BP-21264C1.1, CTB-161M19.2, ANXA8L1, DPY19L2P2, RP11-248C1.3, ZNF564, RNY4P13, AC010547.9, MRPL35P2,
OOSP1, RP11-303G3.6, EAF1, RP11-550I24.3, RPL23AP17, DEFB109D, RP11-128B16.5, CHRNB2, BX004987.1, RP11-262H14.11, RPL23AP30, KRT17P4, EIF2AK3, CD96, CLVS2, HYCC2, ZP3RP, NLRP3P1, THUMPD3, LCORL, ANKRD62P1, RRN3, FAR2, TMEM128, LDHAL6B,
U82670.9, RSU1P3, GALNT7, KRT18P31, CTD-2285G11.1, SLC38A6, HNRNPA1P17, RP5-1021I20.4, H2BC18, MKRN3, AC007283.4, RP11-274B21.13, UBE2Q2P6, XKR7, RBBP4P1, CASP1P2, RP11-574E24.3, GLUD1P2, SIAH1, RP11-15B24.5, UPP2, TEX12, PGBD4P3, NFATC3, NBPF3
